Term: hemiplegia
Species: Homo sapiens
Database: DISEASES (Jensen lab), knowledge channel; confidence from 1 to 5
Description: A central nervous system disease that is characterized by the complete paralysis of half of the body.
Identifier: DOID:10969
Synonyms: crossed hemiplegia; flaccid hemiplegia; Hemiplegias; Infantile Hemiplegia; Monoplegia; Monoplegias
Parent terms: is a central nervous system disease; is a Paralysis
Child terms with annotated genes: alternating hemiplegia of childhood (2)

Genes annotated directly (2):
- ATP1A3 (ATPase Na+/K+ transporting subunit alpha 3): confidence 5, MedlinePlus
- ATP1A2 (ATPase Na+/K+ transporting subunit alpha 2): confidence 5, MedlinePlus
